# TSSK1B (testis specific serine kinase 1B)

Organism: Homo sapiens
Source: KEA3, STRING.bind library
Content: physical partners from STRING

Interacting proteins (18):
CAB39, CAB39L, CAMKK1, CAMKK2, OXSR1, PRKAB1, PRKAB2, PRKAG1, PRKAG2, PRKAG3, SLC2A10, SLC2A12, SLC2A13, SLC2A6, SLC2A8, STK39, STRADA, STRADB
